ZYX (Homo sapiens): relations recorded in curated interaction databases

ZYX interacts with AAK1 (BioGRID) [PMID 34079125, 36736316]; ABLIM1 (BioGRID) [PMID 34079125]; ACTA2 (BioGRID) [PMID 22939629]; ACTB (BioGRID) [PMID 34079125]; ACTC1 (BioGRID) [PMID 30890647]; ACTN1 (IntAct/BioGRID/HPRD) [PMID 10224105, 11423549]; ACTN2 (IntAct) [PMID 11423549]; ACTN4 (BioGRID) [PMID 34079125]; AHCYL1 (BioGRID) [PMID 22939629]; AHNAK2 (BioGRID) [PMID 34079125]; AHSA1 (BioGRID) [PMID 26344197]; AJUBA (BioGRID) [PMID 33961781]; AKAP11 (BioGRID) [PMID 34079125]; AKAP13 (BioGRID) [PMID 34079125]; ALG13 (BioGRID) [PMID 34079125]; ALMS1 (BioGRID) [PMID 34079125]; ALS2 (BioGRID) [PMID 32203420]; AMOT (BioGRID) [PMID 34079125]; ANK2 (BioGRID) [PMID 34079125]; ANKHD1 (BioGRID) [PMID 34079125]; APC (BioGRID) [PMID 34079125]; APEH (BioGRID) [PMID 22863883]; ARHGAP11B (BioGRID) [PMID 32203420]; ARHGAP21 (BioGRID) [PMID 34079125]; ARHGAP31 (BioGRID) [PMID 34079125].
ZYX interacts with ARHGAP32 (BioGRID) [PMID 34079125]; ARHGAP36 (BioGRID) [PMID 32203420]; ARHGAP5 (BioGRID) [PMID 32203420]; ARHGAP9 (BioGRID) [PMID 32203420]; ARHGEF10 (BioGRID) [PMID 34079125]; ARHGEF19 (BioGRID) [PMID 32203420]; ARHGEF39 (BioGRID) [PMID 32203420]; ARHGEF7 (BioGRID) [PMID 32203420]; ARRB1 (IntAct/BioGRID) [PMID 17620599]; ATOH1 (BioGRID) [PMID 27542412]; ATP1A1 (BioGRID) [PMID 35271311]; ATP6V1B2 (BioGRID) [PMID 22939629]; ATXN1 (IntAct/BioGRID/HPRD) [PMID 16713569]; AZGP1 (BioGRID) [PMID 35271311]; BAG3 (BioGRID) [PMID 34079125]; BBS7 (BioGRID) [PMID 34079125]; BCAR1 (IntAct/BioGRID) [PMID 11782456]; BMP2K (BioGRID) [PMID 36736316]; BSPRY (IntAct/HPRD) [PMID 10978534, 11423549]; BUB1 (BioGRID) [PMID 34079125]; BUB1B (BioGRID) [PMID 34079125]; C17orf78 (BioGRID) [PMID 33961781]; C1orf198 (BioGRID) [PMID 34079125]; CAMK2D (IntAct) [PMID 29426014]; CAMSAP1 (BioGRID) [PMID 34079125].
ZYX interacts with CAND1 (BioGRID) [PMID 22863883]; CASS4 (IntAct/BioGRID) [PMID 31413325, 32296183]; CBL (BioGRID) [PMID 34079125]; CCAR1 (IntAct/BioGRID) [PMID 28514442, 33961781, 35271311]; CCDC22 (BioGRID) [PMID 34079125]; CCDC92 (BioGRID) [PMID 34079125]; CCNF (BioGRID) [PMID 36114006]; CCP110 (BioGRID) [PMID 34079125]; CD2AP (BioGRID) [PMID 26344197]; CDH1 (BioGRID) [PMID 25468996]; CDK16 (BioGRID) [PMID 34079125]; CDPF1 (BioGRID) [PMID 33961781]; CEP152 (BioGRID) [PMID 34079125]; CEP170B (BioGRID) [PMID 34079125]; CEP192 (BioGRID) [PMID 34079125]; CEP350 (BioGRID) [PMID 34079125]; CEP97 (BioGRID) [PMID 34079125]; CFTR (IntAct) [PMID 36012204]; CHN2 (BioGRID) [PMID 32203420]; CIT (BioGRID) [PMID 31586073]; CLMN (BioGRID) [PMID 34079125]; CNN2 (BioGRID) [PMID 22939629]; CNOT1 (BioGRID) [PMID 34079125]; CNTROB (IntAct/BioGRID) [PMID 26496610]; COBL (BioGRID) [PMID 34079125].
ZYX interacts with CORO1B (BioGRID) [PMID 22863883]; CRACD (BioGRID) [PMID 34079125]; CRYBG3 (BioGRID) [PMID 34079125]; CTBP1 (IntAct) [PMID 31041561]; CTNNA1 (BioGRID) [PMID 34079125]; CUL3 (BioGRID) [PMID 35563538]; CUL4B (BioGRID) [PMID 28225217]; CYLD (BioGRID) [PMID 27591049]; DCAF15 (BioGRID) [PMID 31452512]; DCP1A (BioGRID) [PMID 34079125]; DCP1B (BioGRID) [PMID 34079125]; DHX15 (BioGRID) [PMID 26344197]; DLG5 (BioGRID) [PMID 34079125]; DLGAP5 (BioGRID) [PMID 34079125]; DNMBP (IntAct) [PMID 10801818]; DOCK3 (IntAct/BioGRID) [PMID 32203420]; DPH5 (BioGRID) [PMID 26344197]; DSG2 (BioGRID) [PMID 34079125]; ENAH (IntAct/BioGRID/HPRD) [PMID 10801818, 12672821, 28514442, 33961781, 34079125, 35271311]; ENTR1 (BioGRID) [PMID 34079125]; EP300 (BioGRID) [PMID 33742100]; ERBIN (BioGRID) [PMID 34079125]; ESR2 (BioGRID) [PMID 29509190]; ETFA (BioGRID) [PMID 34079125]; EVL (IntAct/BioGRID) [PMID 28514442, 32296183, 33961781, 34079125].
ZYX interacts with FAM124A (BioGRID) [PMID 33961781]; FAM135A (BioGRID) [PMID 34079125]; FBLN2 (IntAct) [PMID 11423549]; FBXO10 (BioGRID) [PMID 33961781]; FERMT2 (BioGRID) [PMID 22939629]; FGFR1 (IntAct/BioGRID) [PMID 35384245]; FHL3 (IntAct/BioGRID) [PMID 26186194, 28514442, 33961781]; FKBP15 (IntAct/BioGRID) [PMID 28514442, 33961781, 34079125]; FN1 (IntAct/BioGRID) [PMID 11423549, 19738201]; FOXA1 (BioGRID) [PMID 27926873]; FOXK2 (BioGRID) [PMID 34079125]; FOXO1 (BioGRID) [PMID 36964488]; FSCN1 (BioGRID) [PMID 22939629]; FSD2 (BioGRID) [PMID 33961781]; GARS1 (BioGRID) [PMID 22863883]; GART (BioGRID) [PMID 22863883]; GBF1 (BioGRID) [PMID 31519766]; GMPPA (IntAct/BioGRID) [PMID 28514442, 33961781]; GOLGA2 (BioGRID) [PMID 34079125]; GRIP1 (IntAct) [PMID 11423549]; H4C1 (BioGRID) [PMID 22863883]; H4C11 (BioGRID) [PMID 22863883]; H4C12 (BioGRID) [PMID 22863883]; H4C13 (BioGRID) [PMID 22863883]; H4C14 (BioGRID) [PMID 22863883].
ZYX interacts with H4C15 (BioGRID) [PMID 22863883]; H4C16 (BioGRID) [PMID 22863883]; H4C2 (BioGRID) [PMID 22863883]; H4C3 (BioGRID) [PMID 22863883]; H4C4 (BioGRID) [PMID 22863883]; H4C5 (BioGRID) [PMID 22863883]; H4C6 (BioGRID) [PMID 22863883]; H4C8 (BioGRID) [PMID 22863883]; H4C9 (BioGRID) [PMID 22863883]; HDAC2 (BioGRID) [PMID 30737378]; HDLBP (BioGRID) [PMID 34079125]; HELZ (BioGRID) [PMID 34079125]; HGS (BioGRID) [PMID 34079125]; HIPK2 (BioGRID) [PMID 21248071]; HIPK3 (IntAct/BioGRID/HPRD) [PMID 15231748]; HNRNPA0 (IntAct/BioGRID) [PMID 30021884]; HSPA1A (BioGRID) [PMID 32687490]; HSPA1B (BioGRID) [PMID 32687490]; HSPA7 (BioGRID) [PMID 32687490]; HSPB1 (BioGRID) [PMID 26344197]; IMP3 (IntAct/BioGRID) [PMID 25416956, 29892012, 31515488, 32296183]; INS (BioGRID) [PMID 32457219]; IQGAP2 (BioGRID) [PMID 34079125]; ITSN1 (BioGRID) [PMID 34079125]; JUN (IntAct) [PMID 25609649].
ZYX interacts with KANK2 (BioGRID) [PMID 34079125]; KBTBD4 (BioGRID) [PMID 33417871]; KIAA0586 (BioGRID) [PMID 34079125]; KIAA1217 (BioGRID) [PMID 34079125]; KIAA1671 (BioGRID) [PMID 34079125]; KIDINS220 (BioGRID) [PMID 34079125]; KLHL6 (BioGRID) [PMID 33961781]; LAP3 (IntAct/BioGRID) [PMID 32296183]; LASP1 (IntAct/BioGRID/HPRD) [PMID 15004028, 22665060, 34079125]; LATS1 (IntAct/BioGRID/HPRD) [PMID 10831611]; LATS2 (BioGRID) [PMID 27030211]; LIMCH1 (BioGRID) [PMID 34079125]; LIMD1 (BioGRID) [PMID 34079125]; LIN7A (IntAct/BioGRID) [PMID 25416956]; LMO2 (BioGRID) [PMID 33961781]; LMO7 (BioGRID) [PMID 34079125]; LPP (BioGRID) [PMID 34079125]; LPXN (BioGRID) [PMID 33961781]; LUZP1 (BioGRID) [PMID 34079125]; MACF1 (BioGRID) [PMID 34079125]; MARCKS (BioGRID) [PMID 34079125]; MAS1 (IntAct/BioGRID) [PMID 28514442, 33961781]; MB21D2 (BioGRID) [PMID 34079125]; MED4 (IntAct/BioGRID) [PMID 25281560]; MLXIP (BioGRID) [PMID 34079125].
ZYX interacts with MPHOSPH9 (BioGRID) [PMID 34079125]; MRTFA (BioGRID) [PMID 34079125]; MYO1B (BioGRID) [PMID 34079125]; N4BP2 (BioGRID) [PMID 34079125]; NAA40 (BioGRID) [PMID 33916271]; NBR1 (BioGRID) [PMID 34079125]; NDC80 (HPRD) [PMID 15004028]; NEBL (IntAct/BioGRID) [PMID 11423549, 15004028, 34079125]; NEDD8 (BioGRID) [PMID 16503656]; NEDD9 (BioGRID/HPRD) [PMID 11782456]; NEK4 (IntAct/BioGRID) [PMID 25798074]; NEMP1 (BioGRID) [PMID 34079125]; NHLRC2 (BioGRID) [PMID 31594818]; NIBAN2 (BioGRID) [PMID 22863883]; NME5 (BioGRID) [PMID 26871637]; NOTCH2 (BioGRID) [PMID 34079125]; NPM1 (BioGRID) [PMID 22939629]; NUBP1 (BioGRID) [PMID 33961781]; NUDC (BioGRID) [PMID 22863883]; OBSL1 (BioGRID) [PMID 31343991]; OGT (BioGRID) [PMID 34079125]; OPRM1 (IntAct/BioGRID) [PMID 23840749]; OSBPL11 (BioGRID) [PMID 34079125]; PALM2AKAP2 (BioGRID) [PMID 34079125]; PAPOLA (BioGRID) [PMID 22863883].
ZYX interacts with PCNT (BioGRID) [PMID 34079125]; PDLIM5 (IntAct/BioGRID) [PMID 25416956, 34079125]; PDLIM7 (IntAct/BioGRID) [PMID 28514442, 34079125]; PEAK1 (BioGRID) [PMID 34079125]; PHF21A (IntAct/BioGRID) [PMID 25416956, 29892012, 31515488]; PINK1 (BioGRID) [PMID 31300519]; PLEKHA4 (BioGRID) [PMID 31091453]; PLEKHA5 (BioGRID) [PMID 34079125]; PLEKHG4B (BioGRID) [PMID 32203420]; PML (BioGRID) [PMID 34795231]; POC5 (BioGRID) [PMID 34079125]; PPARG (IntAct) [PMID 11423549]; PPIA (IntAct) [PMID 11423549]; PPIB (IntAct) [PMID 11423549]; PPP1R9B (BioGRID) [PMID 34079125]; PPP3CB (IntAct/BioGRID) [PMID 27880917]; PPP6R2 (BioGRID) [PMID 34079125]; PRKD1 (IntAct/BioGRID) [PMID 31980649]; PRKN (BioGRID) [PMID 35256949, 35987950]; PRMT1 (BioGRID) [PMID 34728620]; PSD3 (BioGRID) [PMID 34079125]; PTPN14 (BioGRID) [PMID 34079125]; PTPN23 (BioGRID) [PMID 34079125]; PUF60 (BioGRID) [PMID 22863883]; PXN (BioGRID) [PMID 22863883, 34079125].
ZYX interacts with QRICH1 (IntAct/BioGRID) [PMID 32296183]; RAB5A (IntAct/BioGRID) [PMID 31980649]; RABEP1 (BioGRID) [PMID 34079125]; RABEPK (IntAct/BioGRID) [PMID 21900206]; RACGAP1 (BioGRID) [PMID 32203420]; RAD23B (BioGRID) [PMID 26344197]; RARA (BioGRID) [PMID 22939629]; RASGRF2 (BioGRID) [PMID 32203420]; RASSF8 (BioGRID) [PMID 34079125]; RBM15 (BioGRID) [PMID 34079125]; RCN1 (BioGRID) [PMID 22939629]; RGS2 (IntAct/BioGRID) [PMID 21900206]; RIGI (BioGRID) [PMID 32513696]; RNF113A (BioGRID) [PMID 35819319]; RPH3AL (HPRD) [PMID 9367993]; RTN1 (BioGRID) [PMID 34079125]; RTN4IP1 (IntAct/BioGRID) [PMID 21516116, 25416956, 29892012, 31515488, 32296183]; SCYL3 (BioGRID) [PMID 34079125]; SEC16A (BioGRID) [PMID 34079125]; SEC22B (BioGRID) [PMID 22939629]; SEC23B (BioGRID) [PMID 22863883]; SEC24C (BioGRID) [PMID 22863883]; SECISBP2L (IntAct/BioGRID) [PMID 28514442, 33961781]; SERPINB3 (BioGRID) [PMID 35271311]; SERPINB5 (BioGRID) [PMID 33961781].
ZYX interacts with SH3D19 (BioGRID) [PMID 34079125]; SH3RF1 (BioGRID) [PMID 34079125]; SHROOM3 (BioGRID) [PMID 34079125]; SIAH1 (BioGRID) [PMID 21248071]; SIAH2 (BioGRID) [PMID 27030211]; SIPA1L1 (BioGRID) [PMID 34079125]; SIPA1L2 (BioGRID) [PMID 34079125]; SIPA1L3 (BioGRID) [PMID 34079125]; SIRT1 (BioGRID) [PMID 19173742]; SKA1 (BioGRID) [PMID 34079125]; SLC16A11 (IntAct) [PMID 28666119]; SLX4 (IntAct) [PMID 19596235]; SMCR8 (BioGRID) [PMID 34079125]; SMG7 (BioGRID) [PMID 34079125]; SNCA (BioGRID) [PMID 36634849]; SNRNP27 (BioGRID) [PMID 33961781]; SNX27 (BioGRID) [PMID 34315543]; SNX5 (IntAct) [PMID 11423549]; SORBS1 (BioGRID) [PMID 34079125]; SPAG5 (BioGRID) [PMID 34079125]; SPART (BioGRID) [PMID 34079125]; SPICE1 (BioGRID) [PMID 34079125]; SREBF2 (IntAct/BioGRID) [PMID 20936779]; SSH2 (BioGRID) [PMID 34079125]; STAU1 (BioGRID) [PMID 36232890].
ZYX interacts with SVIL (BioGRID) [PMID 34079125]; SWSAP1 (IntAct) [PMID 31665741]; SYNM (BioGRID) [PMID 34079125]; TAB2 (BioGRID) [PMID 34079125]; TACC3 (BioGRID) [PMID 34079125]; TANC1 (BioGRID) [PMID 34079125]; TANC2 (IntAct/BioGRID) [PMID 28514442, 33961781, 34079125]; TARS1 (BioGRID) [PMID 22863883]; TBC1D10B (IntAct/BioGRID) [PMID 28514442, 33961781, 34079125]; TES (IntAct/BioGRID/HPRD) [PMID 12695497, 28378594, 28514442]; TFAP2C (IntAct) [PMID 24835590]; TIPARP (BioGRID) [PMID 35439318]; TJP1 (BioGRID) [PMID 34079125]; TJP2 (IntAct/BioGRID) [PMID 22665060, 34079125]; TLN2 (BioGRID) [PMID 34079125]; TNKS1BP1 (BioGRID) [PMID 34079125]; TNRC6A (BioGRID) [PMID 34079125]; TNRC6B (BioGRID) [PMID 34079125]; TOLLIP (BioGRID) [PMID 33545068]; TOMM34 (BioGRID) [PMID 22939629]; TP53 (BioGRID) [PMID 32807901]; TP53BP2 (BioGRID) [PMID 34079125]; TPM1 (BioGRID) [PMID 22939629]; TPM4 (BioGRID) [PMID 22939629]; TRIM14 (BioGRID) [PMID 29053956].
ZYX interacts with TRIM25 (IntAct/BioGRID) [PMID 23853584, 29117863]; TRIM67 (BioGRID) [PMID 36215168]; TRIP6 (IntAct) [PMID 11423549]; TSC22D2 (BioGRID) [PMID 34079125]; TTC6 (BioGRID) [PMID 33961781]; TTLL12 (BioGRID) [PMID 22939629]; TUFT1 (IntAct/BioGRID) [PMID 21516116, 26186194, 28514442, 29892012, 31515488, 33961781]; U2AF2 (BioGRID) [PMID 26641092]; UBAP1 (BioGRID) [PMID 34079125]; UBE2B (BioGRID) [PMID 22939629]; UBE2I (IntAct) [PMID 20936779]; UBE2M (BioGRID) [PMID 28581483]; UBE2N (IntAct/BioGRID) [PMID 27173435]; UBE2V1 (BioGRID) [PMID 22939629]; UBE2V2 (BioGRID) [PMID 22939629]; UBL7 (BioGRID) [PMID 22939629]; UBXN7 (BioGRID) [PMID 22939629]; UCHL3 (BioGRID) [PMID 22939629]; UFC1 (BioGRID) [PMID 22939629]; UGP2 (BioGRID) [PMID 22863883]; USP9X (BioGRID) [PMID 22939629]; VASP (IntAct/BioGRID/HPRD) [PMID 7644520, 10801818, 10882740, 28514442, 32296183, 33961781 and 1 more]; VAV1 (HPRD) [PMID 8622875]; VAV3 (HPRD) [PMID 8622875]; VCAM1 (IntAct/BioGRID) [PMID 19738201, 22623428].
ZYX interacts with VCL (BioGRID) [PMID 34079125]; VHL (BioGRID) [PMID 22286099]; VIM (BioGRID) [PMID 22939629]; WDCP (BioGRID) [PMID 34079125]; WNK1 (BioGRID) [PMID 20936779, 34079125]; WNK3 (BioGRID) [PMID 34079125]; XPO1 (BioGRID) [PMID 26673895]; YAP1 (BioGRID) [PMID 25796446]; YPEL3 (BioGRID) [PMID 25416956, 32296183]; YTHDF2 (BioGRID) [PMID 34079125]; YTHDF3 (BioGRID) [PMID 34079125]; YWHAB (IntAct/BioGRID) [PMID 36931259]; YWHAE (IntAct/BioGRID) [PMID 36931259]; ZC3H7B (BioGRID) [PMID 22939629]; ZFR (IntAct/BioGRID) [PMID 28514442, 33961781]; ZHX1 (BioGRID) [PMID 12659632]; ZNF384 (HPRD) [PMID 16510139]; ZNF512B (IntAct/BioGRID) [PMID 32296183]; ZNF598 (BioGRID) [PMID 34079125]; ZNRD2 (BioGRID) [PMID 22939629]; ZPR1 (BioGRID) [PMID 22939629]; ZRANB1 (BioGRID) [PMID 35944360].
ZYX is in a complex with LATS2 (CORUM) [PMID 27030211]; SIAH2 (CORUM) [PMID 27030211].